Structure: larval enteroendocrine cell
Species: Drosophila melanogaster
Database: Alliance of Genome Resources curated wild-type expression
Description: Diploid endocrine cell which is part of the larval midgut epithelium.
Identifier: FBbt:00047150
Synonyms: ee
Parent terms: is a embryonic/larval midgut cell; is a enteroendocrine cell; is a larval epithelial cell; part of larval midgut epithelium
Child terms with annotated genes: larval midgut Dh31 enteroendocrine cell (1)

Genes expressed here (46):
- Actbeta (Activin-beta): (larval stage, in situ reporter) PMID:28178568
- amon (amontillado): (third instar larval stage, in situ reporter) PMID:21214272
- bab1 (bric a brac 1): (third instar larval stage, in situ reporter) PMID:20698983
- Bacc (Bacchus): (wandering third instar larval stage, in situ reporter)
- bin3 (bicoid-interacting protein 3): (wandering third instar larval stage, in situ reporter)
- CCHa1 (CCHamide-1): (third instar larval stage, RNA in situ) PMID:24098432
- CCHa2 (CCHamide-2): (third instar larval stage, RNA in situ) PMID:24098432; (third instar larval stage, immunohistochemistry) PMID:24098432
- CG14253 (uncharacterized protein): (wandering third instar larval stage, in situ reporter)
- CG30015 (uncharacterized protein): (wandering third instar larval stage, in situ reporter)
- CG4612 (uncharacterized protein): (wandering third instar larval stage, in situ reporter)
- CG7900 (uncharacterized protein): (wandering third instar larval stage, in situ reporter)
- ChAT (Choline acetyltransferase): (third instar larval stage, in situ reporter) PMID:20698983
- cpo (couch potato): (wandering third instar larval stage, in situ reporter)
- Ddc (Dopa decarboxylase): (third instar larval stage, in situ reporter) PMID:20698983
- DnaJ-H (DnaJ homolog): (wandering third instar larval stage, in situ reporter)
- drm (drumstick): (third instar larval stage, in situ reporter) PMID:20698983
- E2f1 (E2F transcription factor 1): (wandering third instar larval stage, in situ reporter)
- Eip75B (Ecdysone-induced protein 75B): (wandering third instar larval stage, in situ reporter)
- elav (embryonic lethal abnormal vision): (third instar larval stage, immunohistochemistry) PMID:27689358; (third instar larval stage, in situ reporter) PMID:27689358
- hid (head involution defective): (wandering third instar larval stage, in situ reporter)
- Hmbs (Hydroxymethylbilane synthase): (wandering third instar larval stage, in situ reporter)
- hng3 (hinge3): (wandering third instar larval stage, in situ reporter)
- INPP5E (Inositol polyphosphate 5-phosphatase E): (wandering third instar larval stage, in situ reporter)
- lab (labial): (third instar larval stage, in situ reporter) PMID:19319573
- Lkr (Leucokinin receptor): (third instar larval stage, in situ reporter) PMID:30457986
- lncRNA:CR43650 (long non-coding RNA:CR43650): (wandering third instar larval stage, in situ reporter)
- Map60 (Microtubule-associated protein 60): (wandering third instar larval stage, in situ reporter)
- Meltrin (meltrin): (wandering third instar larval stage, in situ reporter)
- Men-b (Malic enzyme b): (wandering third instar larval stage, in situ reporter)
- Nak (Numb-associated kinase): (wandering third instar larval stage, in situ reporter)
- Nap1 (Nucleosome assembly protein 1): (wandering third instar larval stage, in situ reporter)
- path (pathetic): (third instar larval stage, in situ reporter) PMID:20698983
- RapGAP1 (Rap GTPase activating protein 1): (third instar larval stage, in situ reporter) PMID:20698983
- rdog (red dog mine): (wandering third instar larval stage, in situ reporter)
- Rho1 (Rho1): (wandering third instar larval stage, in situ reporter)
- SF2 (Splicing factor 2): (wandering third instar larval stage, in situ reporter)
- Sirt1 (Sirtuin 1): (wandering third instar larval stage, in situ reporter)
- slbo (slow border cells): (wandering third instar larval stage, in situ reporter)
- spir (spire): (wandering third instar larval stage, in situ reporter)
- sprt (sprite): (wandering third instar larval stage, in situ reporter)
- Tab2 (TAK1-associated binding protein 2): (third instar larval stage, in situ reporter) PMID:20698983
- Tk (Tachykinin): (larval stage, in situ reporter) PMID:28178568
- Ubc6 (Ubiquitin conjugating enzyme 6): (wandering third instar larval stage, in situ reporter)
- unc-4 (unc-4): (third instar larval stage, in situ reporter) PMID:32216875
- vig (vasa intronic gene): (wandering third instar larval stage, in situ reporter)
- wde (windei): (wandering third instar larval stage, in situ reporter)
